Organism: Homo sapiens
Source: DisGeNET, all sources
Class: Neoplastic Process

Score 0.3 or more (50):
- NAT2 (N-acetyltransferase 2)
- ABL1 (ABL proto-oncogene 1, non-receptor tyrosine kinase)
- ARNT (aryl hydrocarbon receptor nuclear translocator)
- BCR (BCR activator of RhoGEF and GTPase)
- CASP8 (caspase 8)
- RUNX1 (RUNX family transcription factor 1)
- CDK6 (cyclin dependent kinase 6)
- CDKN2A (cyclin dependent kinase inhibitor 2A)
- CEBPE (CCAAT enhancer binding protein epsilon)
- CYP1A2 (cytochrome P450 family 1 subfamily A member 2)
- CYP1B1 (cytochrome P450 family 1 subfamily B member 1)
- CYP2C8 (cytochrome P450 family 2 subfamily C member 8)
- CYP2E1 (cytochrome P450 family 2 subfamily E member 1)
- NQO1 (NAD(P)H quinone dehydrogenase 1)
- EPHX1 (epoxide hydrolase 1)
- ERG (ETS transcription factor ERG)
- ETV6 (ETS variant transcription factor 6)
- FLT3 (fms related receptor tyrosine kinase 3)
- FPGS (folylpolyglutamate synthase)
- GNB1 (G protein subunit beta 1)
- HCK (HCK proto-oncogene, Src family tyrosine kinase)
- HLF (HLF transcription factor, PAR bZIP family member)
- HOXD4 (homeobox D4)
- IDH1 (isocitrate dehydrogenase (NADP(+)) 1)
- KMT2A (lysine methyltransferase 2A)
- MTHFR (methylenetetrahydrofolate reductase)
- MTRR (5-methyltetrahydrofolate-homocysteine methyltransferase reductase)
- NBN (nibrin)
- PAX5 (paired box 5)
- ABCB1 (ATP binding cassette subfamily B member 1)
- RB1 (RB transcriptional corepressor 1)
- SLC19A1 (solute carrier family 19 member 1)
- TAL1 (TAL bHLH transcription factor 1, erythroid differentiation factor)
- TAL2 (TAL bHLH transcription factor 2)
- TCF3 (transcription factor 3)
- TP53 (tumor protein p53)
- VPREB1 (V-set pre-B cell surrogate light chain 1)
- NSD2 (nuclear receptor binding SET domain protein 2)
- XRCC1 (X-ray repair cross complementing 1)
- NUP214 (nucleoporin 214)
- IKZF1 (IKAROS family zinc finger 1)
- IKZF3 (IKAROS family zinc finger 3)
- IKZF2 (IKAROS family zinc finger 2)
- NT5C2 (5'-nucleotidase, cytosolic II)
- PAG1 (phosphoprotein membrane anchor with glycosphingolipid microdomains 1)
- PRDM14 (PR/SET domain 14)
- CRLF2 (cytokine receptor like factor 2)
- ARID5B (AT-rich interaction domain 5B)
- P2RY8 (P2Y receptor family member 8)
- DUX4 (double homeobox 4)

Score below 0.1, mostly text-mined (3):
- CD34 (CD34 molecule)
- MME (membrane metalloendopeptidase)
- MYC (MYC proto-oncogene, bHLH transcription factor)

Disease: L2 Acute Lymphoblastic Leukemia
UMLS: C0023453
